# Fc-gamma receptor signaling pathway

Organism: Rattus norvegicus
Source: Gene Ontology annotations
Aspect: biological process
Evidence codes: IBA biological aspect of ancestor; IEA electronic annotation; ISO sequence orthology

The series of molecular signals initiated by the binding of the Fc portion of immunoglobulin G (IgG) to an Fc-gamma receptor on the surface of a target cell, and ending with the regulation of a downstream cellular process, e.g. transcription. The Fc portion of an immunoglobulin is its C-terminal constant region.

Genes annotated directly (7):
- Clec4d (C-type lectin domain family 4, member D): acts upstream of or within, ISO
- Clec4e (C-type lectin domain family 4, member E): acts upstream of or within, ISO
- Fcer1g (Fc epsilon receptor Ig): acts upstream of or within, ISO | involved in, IBA
- Fcgr2a (Fc gamma receptor 2A): involved in, IEA
- Fcgrt (Fc gamma receptor and transporter): involved in, IEA
- LOC134481532 (low affinity immunoglobulin gamma Fc region receptor III): involved in, IEA
- Oscar (osteoclast associated Ig-like receptor): acts upstream of or within, ISO

Genes annotated directly: involved in, ISO (6):
- Cd247 (Cd247 molecule)
- Cd33 (CD33 molecule)
- Fcgr1a (Fc gamma receptor 1A)
- Fcgr2b (Fc gamma receptor 2B)
- Fcgr3a (Fc gamma receptor 3A)
- Lck (LCK proto-oncogene, Src family tyrosine kinase)

Further genes annotated to more specific terms (4):
Nos2, Fcer2, Myo1g, Ifng

Identifier: GO:0038094
Synonyms: Fc-gamma receptor signalling pathway
Parent terms: is a Fc receptor signaling pathway
Child terms with annotated genes: Fc-gamma receptor signaling pathway involved in phagocytosis (4)
